Organism: Homo sapiens
Source: Enrichr library Rummagene signatures
Set type: gene sets mined from supplementary tables of open-access papers
Resource: https://rummagene.com/

Labelled down (32):
- CAPN5 (calpain 5)
- CHST15 (carbohydrate sulfotransferase 15)
- COX7A2 (cytochrome c oxidase subunit 7A2)
- COX7A2P2 (cytochrome c oxidase subunit 7A2 pseudogene 2)
- DACT3 (dishevelled binding antagonist of beta catenin 3)
- DCAF12L1 (DDB1 and CUL4 associated factor 12 like 1)
- DCAF12L2 (DDB1 and CUL4 associated factor 12 like 2)
- EIF2S3 (eukaryotic translation initiation factor 2 subunit gamma)
- EIF2S3B (eukaryotic translation initiation factor 2 subunit gamma B)
- FOXC1 (forkhead box C1)
- FOXL2 (forkhead box L2)
- GPX1 (glutathione peroxidase 1)
- ID1 (inhibitor of DNA binding 1)
- KDM5C (lysine demethylase 5C)
- LINGO1 (leucine rich repeat and Ig domain containing 1)
- LPAR4 (lysophosphatidic acid receptor 4)
- MAPKAPK3 (MAPK activated protein kinase 3)
- MPPED2 (metallophosphoesterase domain containing 2)
- MTERF1 (mitochondrial transcription termination factor 1)
- MTHFS (methenyltetrahydrofolate synthetase)
- MYLIP (myosin regulatory light chain interacting protein)
- POMGNT2 (protein O-linked mannose N-acetylglucosaminyltransferase 2 (beta 1,4-))
- PRPS2 (phosphoribosyl pyrophosphate synthetase 2)
- RSPO3 (R-spondin 3)
- RTL8A (retrotransposon Gag like 8A)
- RTL8B (retrotransposon Gag like 8B)
- RTL8C (retrotransposon Gag like 8C)
- SHISA2 (shisa family member 2)
- SLC27A3 (solute carrier family 27 member 3)
- SOX9 (SRY-box transcription factor 9)
- TOX (thymocyte selection associated high mobility group box)
- TWF2 (twinfilin actin binding protein 2)

Set: PMC4450512-elife07186s003.xlsx-4hrPDGF-PDGF-PD Down
Study: PMC4450512
